# meiotic cell cycle

Organism: Drosophila melanogaster
Source: FlyBase phenotype annotations (phenotypic class, or the anatomical structure affected)

Genes whose perturbation gives this phenotype (30):
- asl (asterless): asl<unspecified> PMID:11352927; asl<unspecified> (male) PMID:9700163
- betaTub60D (beta-Tubulin at 60D): βTub60D<βTub85D.PH> (male) PMID:2118141
- betaTub85D (beta-Tubulin at 85D): βTub85D<D> (male) PMID:6773669; βTub85D<8> (male); βTub85D<7> (male)
- BubR1 (Bub1-related kinase): BubR1<unspecified> (male) PMID:10402457
- c(3)G (crossover suppressor on 3 of Gowen): c(3)G<unspecified> PMID:11642126
- chic (chickadee): chic<unspecified> PMID:10381388
- cnn (centrosomin): cnn<mfs1> (male) PMID:9548723; cnn<mfs2> (male) PMID:9548723; cnn<mfs3> (male) PMID:9548723
- comr (cookie monster): comr<z1340> PMID:12490562
- crl (courtless): crl<P4> (male) PMID:10880487
- ff6 (ff6): ff6<ff6> (male) PMID:11785288
- hay (haywire): hay<nc2> (male)
- ifc (infertile crescent): ifc<59I> PMID:9819060
- Klp3A (Kinesin-like protein at 3A): Klp3A<63e4> PMID:10381388
- mei-G87: mei-G87<1> PMID:4376098
- ms(1)202 (male sterile (1) 202): ms(1)202<1> (male) PMID:413701
- ms(1)244 (male sterile (1) 244): ms(1)244<1> (male) PMID:413701
- ms(1)294 (ms(1)294): ms(1)294<1> (male) PMID:413701
- ms(1)413 (male sterile (1) 413): ms(1)413<3> (male) PMID:407115; ms(1)413<1> (male) PMID:407115; ms(1)413<2> (male) PMID:407115
- ms(1)516 (male sterile (1) 516): ms(1)516<1> (male) PMID:407115
- ms(1)RA40 (male sterile (1) RA40): ms(1)RA40<1> (male) PMID:413701
- ms(1)RD15 (male sterile (1) RD15): ms(1)RD15<1> (male) PMID:413701
- ms(1)RD7 (male sterile (1) RD7): ms(1)RD7<1> (male) PMID:413701
- Nup154 (Nucleoporin 154kD): Nup154<01501> (male) PMID:10511559; Nup154<RV5> (male) PMID:10511559
- ord (orientation disruptor): ord<+t7.3> PMID:9832524
- pAbp (poly(A) binding protein): pAbp<duo>
- polo (polo): polo<2> (male) PMID:9914376; polo<1> (male) PMID:9914376
- rod (rough deal): rod<1100> PMID:11146661
- Syx13 (Syntaxin 13): Syx13<ff16> (male) PMID:11732848; Syx13<ff16> (female) PMID:11732848
- wisp (wispy): wisp<12-3147> PMID:10747060; wisp<11-600> PMID:10747060; wisp<14-1299> PMID:10747060
- Zw10 (Zeste-white 10): Zw10<16> PMID:11146661
